Organism: Homo sapiens
Source: Enrichr library Rare Diseases AutoRIF Gene Lists
Set type: genes associated with a disease
Resource: https://amp.pharm.mssm.edu/geneshot/

Genes (37):
- OPN1LW (opsin 1, long wave sensitive)
- OCA2 (OCA2 melanosomal transmembrane protein)
- RPGR (retinitis pigmentosa GTPase regulator)
- SOX3 (SRY-box transcription factor 3)
- CIC (capicua transcriptional repressor)
- ERG (ETS transcription factor ERG)
- FRMD7 (FERM domain containing 7)
- ATM (ATM serine/threonine kinase)
- GPR34 (G protein-coupled receptor 34)
- DMD (dystrophin)
- GRM6 (glutamate metabotropic receptor 6)
- MAPT (microtubule associated protein tau)
- PAX6 (paired box 6)
- GPR143 (G protein-coupled receptor 143)
- TYR (tyrosinase)
- SLC9A6 (solute carrier family 9 member A6)
- PMM2 (phosphomannomutase 2)
- LRIT3 (leucine rich repeat, Ig-like and transmembrane domains 3)
- OPN1MW (opsin 1, medium wave sensitive)
- CNGB3 (cyclic nucleotide gated channel subunit beta 3)
- INS (insulin)
- GABPA (GA binding protein transcription factor subunit alpha)
- GPR179 (G protein-coupled receptor 179)
- FGF13 (fibroblast growth factor 13)
- CACNA1F (calcium voltage-gated channel subunit alpha1 F)
- GNAT2 (G protein subunit alpha transducin 2)
- GNAT1 (G protein subunit alpha transducin 1)
- RPGRIP1 (RPGR interacting protein 1)
- CASK (calcium/calmodulin dependent serine protein kinase)
- TRPM1 (transient receptor potential cation channel subfamily M member 1)
- CDR1 (cerebellar degeneration related 1)
- NYX (nyctalopin)
- MC1R (melanocortin 1 receptor)
- CNGA3 (cyclic nucleotide gated channel subunit alpha 3)
- RHO (rhodopsin)
- NES (nestin)
- CABP4 (calcium binding protein 4)

Set: Nystagmus 1 congenital X- linked
